# congenital generalized lipodystrophy

Organism: Mus musculus
Source: Rat Genome Database disease ontology annotations
Evidence codes: IMP mutant phenotype; ISO sequence orthology

A lipodystrophy that is characterized by extreme scarcity of subcutaneous fat, muscular hypertrophy, fatty liver, hypertriglyceremia and metabolic complications including insulin resistance.

Genes annotated directly (4):
- Agpat2 (1-acylglycerol-3-phosphate O-acyltransferase 2): IMP PMID:19187773; ISO from CTD; ISO from ClinVar PMID:19226263
- Bscl2 (BSCL2 lipid droplet biogenesis associated, seipin): ISO from CTD
- Cavin1 (caveolae associated 1): ISO from ClinVar
- Nbas (neuroblastoma amplified sequence): ISO from ClinVar PMID:25741868

Further genes annotated to more specific terms (5):
- Actl6b (actin-like 6B)
- Cav1 (caveolin 1, caveolae protein)
- Pcyt1a (phosphate cytidylyltransferase 1, choline, alpha isoform)
- Pparg (peroxisome proliferator activated receptor gamma)
- Supt7l (SPT7-like, STAGA complex gamma subunit)

Identifier: DOID:0050585
Synonyms: Berardinelli Seip congenital lipodystrophy; Berardinelli Seip syndrome; Berardinelli syndrome; Brunzell syndrome; Brunzell syndrome (with bone cysts); congenital generalized lipodystrophies
Parent terms: is a autosomal recessive disease; is a physical disorder; is a complete generalized lipodystrophy
Child terms with annotated genes: congenital generalized lipodystrophy type 1 (1); congenital generalized lipodystrophy type 2 (3); congenital generalized lipodystrophy type 3 (1); congenital generalized lipodystrophy type 4 (1); Congenital Generalized Lipodystrophy Type 5 (1); FISCHER-ZIRNSAK PROGEROID SYNDROME (1)
